BLOC-1 complex
Sus scrofa, Gene Ontology annotations

A protein complex required for the biogenesis of specialized organelles of the endosomal-lysosomal system, such as melanosomes and platelet dense granules. Many of the protein subunits are conserved between mouse and human; the mouse complex contains the Pallidin, Muted, Cappuccino, Dysbindin, Snapin, BLOS1, BLOS2, AND BLOS3 proteins.

Identifier: GO:0031083
Parent terms: is a BLOC complex
Aspect: cellular component
Evidence codes: IBA biological aspect of ancestor; IEA electronic annotation; ISS sequence or structural similarity

Genes annotated directly (10):
- BLOC1S1 (biogenesis of lysosomal organelles complex 1 subunit 1): part of, IEA; IBA
- BLOC1S2 (biogenesis of lysosomal organelles complex 1 subunit 2): part of, IEA
- BLOC1S3 (biogenesis of lysosomal organelles complex 1 subunit 3): part of, ISS; IBA
- BLOC1S4 (biogenesis of lysosomal organelles complex 1 subunit 4): part of, IBA; IEA
- BLOC1S5 (biogenesis of lysosomal organelles complex 1 subunit 5): part of, IEA; IBA; ISS
- DTNBP1 (dystrobrevin binding protein 1): part of, IBA
- PI4K2A (phosphatidylinositol 4-kinase type 2 alpha): colocalizes with, IEA
- SNAPIN (SNAP associated protein): part of, IEA; IBA
- STX12 (syntaxin 12): colocalizes with, IEA
- WASHC4 (WASH complex subunit 4): colocalizes with, IEA
